Organism: Homo sapiens
Source: HGNC gene groups

Members (1):
- MYO10 (myosin X)

Gene group: Myosin heavy chains, class X (MYO10)
Myosin-X is the founding member of a class of unconventional myosins characterized by a tail domain containing multiple pleckstrin homology domains.
Identifier: HGNC group 1104
Parent terms: subgroup of Myosin heavy chains
